Parkinson's disease 1
Homo sapiens, Alliance of Genome Resources disease annotations

A late onset Parkinson's disease that has material basis in mutation in the SNCA gene, which encodes alpha-synuclein, on chromosome 4q22.1.

Identifier: DOID:0060367
Synonyms: atypical Parkinson's disease; atypical Parkinson disease; autosomal dominant Parkinson's disease; autosomal dominant Parkinson's disease 1; autosomal dominant Parkinson's disease 1, Lewy body; autosomal dominant Parkinson disease
Parent terms: is a autosomal dominant disease; is a late onset Parkinson's disease
Evidence codes: IAGP association of genotype and phenotype; IEA electronic annotation

Associated genes (2):
- FAAH (fatty acid amide hydrolase): implicated via orthology, IEA based on CG7900 (Dme)
- SNCA (synuclein alpha): implicated via orthology, IEA based on Snca (Mmu) | implicated, IAGP
